# GOBP_POSITIVE_REGULATION_OF_GROWTH

Organism: Homo sapiens
Source: MSigDB 2026.2.Hs, GO biological process

positive regulation of growth

Members (213):
ACACB, ACSL4, ACTN3, ADAM10, ADAM17, ADCY10, ADNP, AGR2, AGRN, AKAP6, AKT1, ANAPC2, ARMC10, ARMC12, AVP, AVPR1A, BASP1, BCL11A, BCL2, BDNF, BMP10, BMPR1A, BMPR2, BRAT1, CACNG7,
CAPN3, CCNB1, CD36, CD38, CDC42, CDH2, CDK1, CDKL5, CDKN2AIP, CEP43, CFL1, CIB1, CPNE5, CPNE6, CPNE8, CPNE9, CRK, CSNK2A1, CSNK2A3, CXCL12, CXCL16, CYBA, DDX3X, DDX49, DERL2,
DISC1, DLL1, DNPH1, DSCAM, EDN1, EFNA5, EGFR, EIF4G1, EIF4G2, ERBB2, ERBB4, EXOSC2, EXOSC4, EXOSC9, EXTL3, EZR, FGF2, FGFR2, GDI1, GH1, GHR, GHRH, GHRHR, GHRL, GHSR,
GLI1, GOLGA4, H3-3A, H3-3B, H3-5, HBEGF, HDGFL2, HEMK2, HPN, HYAL1, IGF1, IGF2, IGFBP1, IL2, IL9, INO80, INS, INSR, ISLR, ISLR2, ITSN2, JUP, KLHL22, KRT17, L1CAM,
LEP, LGI1, LIMK1, LINC01134, MACF1, MAP1B, MAP2K5, MAP3K13, MAPK1, MAPKAP1, MAPT, MEF2C, MEGF8, MFSD2A, MIR199A1, MIR19A, MIR19B1, MIR204, MIR208A, MIR222, MIR509-1, MIR548C, MIR590, MLST8, MMP14,
MTOR, MTPN, MUL1, NACA, NCBP1, NEDD4L, NOTCH1, NRG1, NRP1, NTN1, PABIR1, PAFAH1B1, PAK1, PIM1, PLAA, PLCB1, PLS1, POU4F2, PPARD, PPIB, PPM1F, PRKN, PROX1, PRR5, PRSS2,
PSMD10, PUM2, RASAL1, RBPJ, RFTN1, RICTOR, RIMS1, RIMS2, RNF157, RPS6KA1, RPS6KA3, RPTOR, RUFY3, S100A8, S100A9, SDCBP, SEMA4D, SEMA5A, SEMA7A, SFN, SFRP1, SFRP2, SH3PXD2B, SHTN1, SLC23A2,
SLC25A33, SLC44A4, SLC9A1, SMAD7, SMO, SMURF1, SOX15, SPHK1, SUPV3L1, SYT1, SYT17, SYT2, SYT3, SYT4, TAF9B, TBX2, TBX20, TEAD1, TGFB2, TGFBR1, TGFBR3, TRIM32, TRPC5, TRPV2, TWF2,
UCN, UNC13A, VEGFA, VIL1, VIM, WFS1, WT1, YAP1, ZFPM2, ZFYVE27, ZNF639, ZP3, ZPR1

Exact source: GO:0045927
